# carboxylic ester hydrolase activity

Organism: Macaca mulatta
Source: Gene Ontology annotations
Aspect: molecular function
Evidence codes: IBA biological aspect of ancestor; IEA electronic annotation

Catalysis of the hydrolysis of a carboxylic ester bond.

Genes annotated directly (3):
- ABHD11 (abhydrolase domain containing 11): enables, IBA
- ABHD8 (abhydrolase domain containing 8): enables, IBA
- ABHD5 (abhydrolase domain containing 5, lysophosphatidic acid acyltransferase): enables, IBA

Genes annotated directly: enables, IEA (24):
AADAC, AADACL2, AADACL3, AADACL4, LCAT, LIPA, LIPC, LIPF, LIPG, LIPH, LIPI, LIPJ, LIPK, LIPM, LIPN, LPL, NCEH1, PLA1A, PNLIP, PNLIPRP1, PNLIPRP2, PNLIPRP3, PNPLA7, TMEM41A

Further genes annotated to more specific terms (116):
ABHD15, AARS1, PNPLA8, PLA2G2D, PLA2G5, AOAH, PNPLA5, DAGLA, PLA2G4A, CA1, PLA2G2F, PLA2G4F, LOC717517, LOC718926, NOTUM, PTRHD1, PTRH1, LOC699486, PON1, PON3, OARD1, GDPD1, PNPLA4, EPHX1, APMAP,
LYPLA1, PLA2G4D, ASPG, DTD1, PON2, ACHE, ENPP2, NDST1, PLA2G4E, PRDX6, ADTRP, PLA2G1B, PLAAT4, ABHD2, ABHD6, ABHD4, PNPLA6, F7G164, IARS1, PLA2G12B, PPME1, AARS2, VARS1, PLA2G12A, PNPLA2,
NDST4, DAGLB, PROCA1, H6PD, NDST3, DTD2, PLA2G7, F6TCP3, GDPD3, OC90, PLAAT5, AIG1, TARS2, LYPLA2, ABHD12B, BCHE, DPH1, PLA2G3, PLA2G6, PAFAH1B3, LDAH, ABHD12, PLB1, ABHD16A, A0A5F8AN00,
PLAAT1, CES2, PLA2G2C, LOC706710, NDST2, RPE65, CFI, PLA2G2E, PLA2G15, PLA2G2A, PLAAT3, CES5A, PAFAH2, ABHD10, ADPRS, LOC712203, ABHD16B, LOC707412, PGLS, BPHL, SIAE, LARS1, DDHD2, PLA2G4C, ABHD3,
CEL, CA2, IARS2, TNFAIP6, MGLL, LOC718510, PTRH2, LARS2, PAFAH1B2, DPH7, PLA2G4B, RGN, LIPE, ABHD1, VARS2, PNPLA3

Identifier: GO:0052689
Parent terms: is a hydrolase activity, acting on ester bonds
Child terms with annotated genes: aminoacyl-tRNA deacylase activity (14); 1-alkyl-2-acetylglycerophosphocholine esterase activity (8); peptidyl-tRNA hydrolase activity (4); arylesterase activity (6); cholinesterase activity (3); gluconolactonase activity (1); A2-type glycerophospholipase activity (35); sterol ester esterase activity (6); triacylglycerol lipase activity (18); 6-phosphogluconolactonase activity (2); short-chain carboxylesterase activity (7); lactonohydrolase activity (3); monoacylglycerol lipase activity (14); acetylalkylglycerol acetylhydrolase activity (1); alpha-amino-acid esterase activity (1); galactolipase activity (1); retinyl-palmitate esterase activity (9); acyloxyacyl hydrolase activity (1); protein methylesterase activity (1); all-trans-retinyl-ester hydrolase, 11-cis retinol forming activity (1); O-acetyl-ADP-ribose deacetylase activity (2); diphthine methylesterase activity (1); heparan sulfate N-deacetylase activity (4); mycophenolic acid acyl-glucuronide esterase activity (1); carboxylesterase activity (9); FAHFA hydrolase activity (3); A1-type glycerophospholipase activity (36); palmitoleyl hydrolase activity (1)
